Variola virus host-range protein (gene: D8L)
Homo sapiens, Enrichr library Virus-Host PPI P-HIPSTer 2020

Set type: human proteins that interact, or are predicted to interact, with a virus or viral protein
Resource: http://phipster.org/

Genes (19):
- ARHGEF4 (Rho guanine nucleotide exchange factor 4)
- ITGA4 (integrin subunit alpha 4)
- SRC (SRC proto-oncogene, non-receptor tyrosine kinase)
- STAT3 (signal transducer and activator of transcription 3)
- YWHAB (tyrosine 3-monooxygenase/tryptophan 5-monooxygenase activation protein beta)
- B2M (beta-2-microglobulin)
- YWHAG (tyrosine 3-monooxygenase/tryptophan 5-monooxygenase activation protein gamma)
- HSPA5 (heat shock protein family A (Hsp70) member 5)
- YWHAZ (tyrosine 3-monooxygenase/tryptophan 5-monooxygenase activation protein zeta)
- HSPA8 (heat shock protein family A (Hsp70) member 8)
- YWHAQ (tyrosine 3-monooxygenase/tryptophan 5-monooxygenase activation protein theta)
- FN1 (fibronectin 1)
- SFN (stratifin)
- YWHAH (tyrosine 3-monooxygenase/tryptophan 5-monooxygenase activation protein eta)
- GRB2 (growth factor receptor bound protein 2)
- STAT1 (signal transducer and activator of transcription 1)
- LILRB1 (leukocyte immunoglobulin like receptor B1)
- VCAM1 (vascular cell adhesion molecule 1)
- YWHAE (tyrosine 3-monooxygenase/tryptophan 5-monooxygenase activation protein epsilon)
